Organism: Xenopus tropicalis
Source: Gene Ontology annotations
Aspect: molecular function
Evidence codes: IBA biological aspect of ancestor; IEA electronic annotation

Genes annotated directly (4):
- aldh1a1: enables, IEA
- aldh1a2: enables, IEA
- aldh8a1: enables, IBA
- aldh1a3: enables, IEA

GO term: retinal dehydrogenase (NAD+) activity
Catalysis of the reaction: retinal + NAD+ + H2O = retinoate + NADH. Acts on both 11-trans and 13-cis forms of retinal.
Identifier: GO:0001758
Parent terms: is a aldehyde dehydrogenase (NAD+) activity
